microRNA set: triglyceride transfer activity (GO:0140344)
Species: Rattus norvegicus
Database: miEAA, GO Annotations indirect mature

microRNAs (1):
rno-miR-30a-5p
